Relations of Homo sapiens TREX1 in MSigDB transcription factor motif sets, through Pathway Commons

TREX1 has its expression controlled by ATF2; BACH1; ETS2; FOXO4; HLF; HNF4A; HSF1; JUN [PMID 23578789]; MAZ; NFE2L2; NFIL3; NR2F2; PITX2; SOX9.